Recycling of eIF2:GDP
Rattus norvegicus, Reactome, Enrichment Map gene sets

Identifier: R-RNO-72731.1
Note: members projected from human orthologs

Genes (8):
Eif2b1, Eif2b2, Eif2b3, Eif2b4, Eif2b5, Eif2s1, Eif2s2, Eif2s3
